Autosomal erythropoietic protoporphyria ORPHA:79278
Homo sapiens, Enrichr library Orphanet Augmented 2021

Set type: genes associated with a disease
Resource: http://www.orphadata.org/

Genes (101):
- PITHD1 (PITH domain containing 1)
- FPGT (fucose-1-phosphate guanylyltransferase)
- CISD2 (CDGSH iron sulfur domain 2)
- PRPS1 (phosphoribosyl pyrophosphate synthetase 1)
- HMBS (hydroxymethylbilane synthase)
- VAMP7 (vesicle associated membrane protein 7)
- KLHL12 (kelch like family member 12)
- PRIMPOL (primase and DNA directed polymerase)
- ATG4C (autophagy related 4C cysteine peptidase)
- DCLRE1A (DNA cross-link repair 1A)
- ETFA (electron transfer flavoprotein subunit alpha)
- RTN4IP1 (reticulon 4 interacting protein 1)
- DCAF12 (DDB1 and CUL4 associated factor 12)
- BPGM (bisphosphoglycerate mutase)
- ABHD10 (abhydrolase domain containing 10, depalmitoylase)
- UBAC1 (UBA domain containing 1)
- GYPB (glycophorin B (MNS blood group))
- RHCE (Rh blood group CcEe antigens)
- GSPT1 (G1 to S phase transition 1)
- GLRX5 (glutaredoxin 5)
- NIPSNAP3A (nipsnap homolog 3A)
- ACP1 (acid phosphatase 1)
- PCCB (propionyl-CoA carboxylase subunit beta)
- TRUB1 (TruB pseudouridine synthase family member 1)
- VDAC3 (voltage dependent anion channel 3)
- PRDX6 (peroxiredoxin 6)
- FBXO7 (F-box protein 7)
- SCFD2 (sec1 family domain containing 2)
- ABCB7 (ATP binding cassette subfamily B member 7)
- NCOA4 (nuclear receptor coactivator 4)
- PIGN (phosphatidylinositol glycan anchor biosynthesis class N)
- EIF2AK1 (eukaryotic translation initiation factor 2 alpha kinase 1)
- FH (fumarate hydratase)
- STRADB (STE20 related adaptor beta)
- UROD (uroporphyrinogen decarboxylase)
- CPSF3 (cleavage and polyadenylation specific factor 3)
- MPC2 (mitochondrial pyruvate carrier 2)
- FAM114A2 (family with sequence similarity 114 member A2)
- PRIM1 (DNA primase subunit 1)
- DLD (dihydrolipoamide dehydrogenase)
- SLC25A39 (solute carrier family 25 member 39)
- GLE1 (GLE1 RNA export mediator)
- ASF1A (anti-silencing function 1A histone chaperone)
- VBP1 (VHL binding protein 1)
- KLF1 (KLF transcription factor 1)
- NARS1 (asparaginyl-tRNA synthetase 1)
- PSMF1 (proteasome inhibitor subunit 1)
- CEP20 (centrosomal protein 20)
- CPOX (coproporphyrinogen oxidase)
- DCAF6 (DDB1 and CUL4 associated factor 6)
- LACTB2 (lactamase beta 2)
- UBR7 (ubiquitin protein ligase E3 component n-recognin 7)
- MRPL37 (mitochondrial ribosomal protein L37)
- MRPL58 (mitochondrial ribosomal protein L58)
- RHAG (Rh associated glycoprotein)
- ATP5F1B (ATP synthase F1 subunit beta)
- ATPSCKMT (ATP synthase c subunit lysine N-methyltransferase)
- DARS2 (aspartyl-tRNA synthetase 2, mitochondrial)
- MRPL16 (mitochondrial ribosomal protein L16)
- VCF1 (VCP nuclear cofactor family member 1)
- KIAA1586 (KIAA1586)
- GPN3 (GPN-loop GTPase 3)
- ERMAP (erythroblast membrane associated protein (Scianna blood group))
- GHITM (growth hormone inducible transmembrane protein)
- MRPL19 (mitochondrial ribosomal protein L19)
- RNF14 (ring finger protein 14)
- FECH (ferrochelatase)
- PRDX3 (peroxiredoxin 3)
- SDHB (succinate dehydrogenase complex iron sulfur subunit B)
- MINPP1 (multiple inositol-polyphosphate phosphatase 1)
- DLAT (dihydrolipoamide S-acetyltransferase)
- CHCHD3 (coiled-coil-helix-coiled-coil-helix domain containing 3)
- BLVRB (biliverdin reductase B)
- ATG4A (autophagy related 4A cysteine peptidase)
- TRMT1L (tRNA methyltransferase 1L)
- ORC5 (origin recognition complex subunit 5)
- HADHA (hydroxyacyl-CoA dehydrogenase trifunctional multienzyme complex subunit alpha)
- NSL1 (NSL1 component of MIS12 kinetochore complex)
- RFESD (Rieske Fe-S domain containing)
- ADIPOR1 (adiponectin receptor 1)
- COPS4 (COP9 signalosome subunit 4)
- GFM2 (GTP dependent ribosome recycling factor mitochondrial GFM2)
- MRPS35 (mitochondrial ribosomal protein S35)
- ABCB10 (ATP binding cassette subfamily B member 10)
- SLC25A15 (solute carrier family 25 member 15)
- PIGK (phosphatidylinositol glycan anchor biosynthesis class K)
- MRPS9 (mitochondrial ribosomal protein S9)
- CMAS (cytidine monophosphate N-acetylneuraminic acid synthetase)
- MTCH2 (mitochondrial carrier 2)
- XPO7 (exportin 7)
- COQ2 (coenzyme Q2, polyprenyltransferase)
- IMMT (inner membrane mitochondrial protein)
- TIMM23 (translocase of inner mitochondrial membrane 23)
- UROS (uroporphyrinogen III synthase)
- SNX3 (sorting nexin 3)
- ANXA7 (annexin A7)
- SRRD (SRR1 domain containing)
- COPS3 (COP9 signalosome subunit 3)
- CDC23 (cell division cycle 23)
- TTC27 (tetratricopeptide repeat domain 27)
- AAGAB (alpha and gamma adaptin binding protein)
